Organism: Homo sapiens
Source: Harmonizome dataset PID Pathways
Set type: pathway
Association: protein-pathway associations from curated pathways
Measurement: association by literature curation

Genes (8):
- BMP4 (bone morphogenetic protein 4)
- FGF7 (fibroblast growth factor 7)
- FURIN (furin, paired basic amino acid cleaving enzyme)
- GPC3 (glypican 3)
- MAPK8 (mitogen-activated protein kinase 8)
- MAPK9 (mitogen-activated protein kinase 9)
- PTCH1 (patched 1)
- SHH (sonic hedgehog signaling molecule)

Gene set: Glypican 3 network
Link: http://public.ndexbio.org/#/network/07762c7e-6193-11e5-8ac5-06603eb7f303
